Disease: Small-For-Size Syndrome
Species: Rattus norvegicus
Database: Rat Genome Database disease ontology annotations
Description: Any circumstance where there is postoperative liver failure or dysfunction in a patient who has had liver resection or partial or small graft liver transplantation.
Identifier: DOID:9007334
Parent terms: is a syndrome; is a Hepatic Insufficiency
Evidence codes: IDA direct assay; IMP mutant phenotype

Genes annotated directly (3):
- Bad (BCL2-associated agonist of cell death): treatment, IDA PMID:22151301
- Il1b (interleukin 1 beta): treatment, IDA PMID:22955229
- Vegfa (vascular endothelial growth factor A): treatment, IMP PMID:22151301
